# Zfp532

Organism: Mus musculus
Source: miEAA, miRTarBase mature

microRNAs (3):
mmu-miR-340-5p, mmu-miR-34b-5p, mmu-miR-377-3p
